# CENP-A NAC-CAD complex (human)

Organism: Homo sapiens
Source: Enrichr library CORUM
Set type: subunits of a protein complex or assembly
Resource: http://mips.helmholtz-muenchen.de/genre/proj/corum/

Genes (13):
CENPC CENPH CENPK CENPL CENPM CENPN CENPO CENPP CENPQ CENPT CENPU CORT ITGB3BP
